Organism: Caenorhabditis elegans
Source: Gene Ontology annotations
Aspect: biological process
Evidence codes: IBA biological aspect of ancestor

Genes annotated directly (2):
- rap-1 (Ras-related protein Rap-1): involved in, IBA
- ZK669.5 (GTP-binding protein Rheb;GTP-binding protein Rhes): involved in, IBA

GO term: negative regulation of synaptic vesicle exocytosis
Any process that stops, prevents or reduces the frequency, rate or extent of synaptic vesicle exocytosis.
Identifier: GO:2000301
Parent terms: is a negative regulation of regulated secretory pathway; is a regulation of synaptic vesicle exocytosis
Regulates: negatively regulates synaptic vesicle exocytosis
